Organism: Homo sapiens
Source: ChEA3 tissue library, innate immunity
Content: genes co-expressed with the factor in samples of this tissue

Co-expressed genes (300):
RPL39P36, CEACAM5, UBTFL1, ACTL11P, CFL1P5, ACSM1, AL355480.1, AC002310.10, RP11-737O24.3, CRYBA1, FAM27D1, ADH1C, CEACAMP3, UBTFL5, CTC-352P4.1, RP11-10F11.3, OR4C9P, AC093166.2, PABPC1P9, CTD-2350C19.5, IGHV3-20, RP11-1217F2.22, CTD-2611O12.6, PABPC1P13, CTD-3018O17.5,
PABPC1P6, PABPC1P8, PABPC1P12, OR1E1, RP11-156G14.6, RP11-201O14.1, FAM218A, RP11-395P16.1, RP11-241F15.1, BCO1, RP11-93I21.2, PSMD10P1, RP13-1056D16.2, CFAP100, RP11-314N13.10, PLIN1, RP11-822E23.6, ZBTB24, DSG1, AC233755.2, PGBD1, ZMYM1, IGHEP2, FDPSP8, RPL23AP75,
HSPE1P27, EEF1DP1, IGKV3-11, KB-1027C11.4, MTND5P19, PCNAP3, NRAP, RP11-674I16.2, LRRC37A11P, RP11-161H23.8, ZDHHC23, RBM11, ARL9, ACSM3, XXBAC-B33L19.15, TRIM61, PSMC1P5, GLRA1, RPSAP76, MTND5P9, GLYATL1P2, SETP10, LLNLR-285B5.1, NRIP2, ZSCAN12,
ICA1L, TLL2, RP11-61D1.3, OAZ3, DMRT1, ADAMTS6, COA1, RPP40, TBC1D29P, AL132640.1, RPS3AP44, C12orf42, CTD-2207O23.12, CTD-2616J11.11, RP11-159F24.2, ANGPT2, TTC21A, ELK4, RNPS1P1, C4BPA, PABPC1L2A, AC009961.5, IGKV3D-11, PLEKHG7, DDX6P2,
IGKJ3, RP1, ZNF33B, SMIM10, HMGB1P3, RP11-278C7.1, IGKJ5, RP11-648O15.1, OR7A17, SUGP1, CNGA1, ZNF566, CCDC32, ZNF599, AC011330.5, GALNTL5, AC004381.8, RP11-34P1.1, DUX4L45, RP11-452D2.2, MARK2P4, IGHV3-43, CTD-2369P2.10, ABCB1, ARHGAP42P5,
NEK10, STIM1, BUD13, ZNF408, CACNA1I, MDH1B, CRIPTO, HSD11B1L, PLA2G4D, IGKJ4, ZNF862, AC016712.1, RP11-15B24.5, FBXO5, CTD-2192J16.17, RP11-371E8.4, RBM15, CLDND2, EFCAB10, ZNF136, CDAN1, GLRA3, DIPK2B, RPL9P3, ERCC5,
LIPE, CTA-313A17.2, AC129492.1, STX16-NPEPL1, CD160, SLC30A10, ZNF626, DUX4L31, FAM86C1P, TENT5C, SLC35A2, DYDC1, RP11-16E23.4, IGKJ2, S1PR1, BBIP1, TM9SF1, ACP6, LDHAL6A, RGN, EGFEM1P, RP11-333E13.4, MTND5P35, FAM27E3, AP4M1,
LYRM2, SYDE2, FER1L5, GEMIN8, GRAPL, SULT1E1, ENPP7P8, GS1-124K5.2, IHO1, AMD1P4, FGD3, RMDN1, CCDC38, C8orf44-SGK3, IGHJ4, TBC1D26, SPATA21, SPATA31C1, OFCC1, MYPN, SGO1, SLC30A2, ALG1L1P, SYNE2, RPS2P45,
EGFL8, ORC5, SUCLG2P4, GTF2H2C_2, PCDHB11, AC009060.2, PXMP2, AL353662.1, HEATR4, CTD-2006C1.13, FOXI3, RPUSD4, KASH5, ERVMER34-1, GALNT15, PCDHGA1, AGGF1P8, BHMT, RP11-294O2.1, ANKHD1, TGIF2, FBXO7, AC136289.1, CCDC198, SHQ1,
RP1-274L7.4, FAM9B, RP11-58E21.1, GLYATL1, PACRGL, NUP54, SFR1, PREP, IGKJ1, SNRPEP7, SYNE4, SLC25A6P3, MTATP6P23, MTCO1P23, ZNF736P9Y, DYNLL1P7, S100G, MTCO2P23, CTB-88F18.4, SPTLC1P5, RP11-349G13.1, RP11-351O1.4, RP11-746M1.8, ARID2, RP11-585F1.8,
PGCKA1, SCNN1G, ELF3, ZCCHC9, TRGVB, RP11-5G18.2, DNAH14, RP11-507K13.6, GAPDHP45, RP11-134E15.1, RP5-961K14.1, ST3GAL3, HMGB3P6, DUTP2, RP11-278L15.7, TBC1D3B, RP11-368P15.1, NTRK1, EVA1C, C4orf50, CTD-3105H18.4, RP11-252I14.2, FAM151B, RP11-413E1.2, OSTCP6,
PPT2, FXYD3, RNF14, PIP4K2C, WNT7B, AC114755.7, RP1-34B20.4, RNLS, AC004980.9, RP11-361F15.5, RPL7P41, PLG, AC138645.1, SASS6, C8orf44, IGHM, NOX5, RPL7P46, SCTR, RP11-729L2.2, RP11-163E9.1, L34079.2, PCNPP1, BCAS2P1, RP11-120J4.1

Transcription factor: TFAP2E (transcription factor AP-2 epsilon)
